Gene set: tRNA Processing In Nucleus R-HSA-6784531
Species: Homo sapiens
Database: Enrichr library Reactome 2022
Set type: genes taking part in a curated pathway
Resource: https://reactome.org/download-data

Genes (57):
NUP155 NUP210 TSEN34 TSEN54 CPSF1 CPSF4 RTCB NUP98 POM121 PYDC1 NUP50 NUP85 SEH1L CSTF2 TSEN15 XPOT NUP35 NUP88 NDC1 NUP205 NUP188 NUP153 POP7 NUP214 NUP133
ELAC2 RTRAF NUP54 POM121C RPP38 RPP14 NUP93 NUP43 SEC13 NUP42 NUP160 NUP37 RPP30 TSLIG1 RAN RPP21 TSLIG3B NUP58 TSEN2 COLEC12 AAAS NUP62 RPP25 RPP40 TPR
POP5 NUP107 TRNT1 DDX1 RNASE7 NLRP2B RANBP2
